Situs Inversus
Homo sapiens, DisGeNET, curated associations

UMLS: C0037221
Class: Congenital Abnormality

Associated genes (11):
- CFAP53 (cilia and flagella associated protein 53): score 0.41; ORPHANET; 1 papers
- NODAL (nodal growth differentiation factor): score 0.40; ORPHANET; 1 papers
- PKD1L1 (polycystin 1 like 1, transient receptor potential channel interacting): score 0.40; ORPHANET; 1 papers
- DNAH9 (dynein axonemal heavy chain 9): score 0.31; ORPHANET; 1 papers
- ACVR2B (activin A receptor type 2B): score 0.30; CTD; 1 papers
- CITED2 (Cbp/p300 interacting transactivator with ED-rich tail 2): score 0.30; ORPHANET; 0 papers
- NME7 (NME/NM23 family member 7): score 0.30; ORPHANET; 1 papers
- MMP21 (matrix metallopeptidase 21): score 0.30; ORPHANET; 2 papers
- ANKS3 (ankyrin repeat and sterile alpha motif domain containing 3): score 0.30; ORPHANET; 1 papers
- CFAP52 (cilia and flagella associated protein 52): score 0.30; ORPHANET; 1 papers
- ANKS6 (ankyrin repeat and sterile alpha motif domain containing 6): score 0.30; CTD; 1 papers
